PIK3CA (phosphatidylinositol-4,5-bisphosphate 3-kinase catalytic subunit alpha)
Homo sapiens, KEA3, GTEx.coexp library

Content: genes co-expressed with the kinase across GTEx samples

Co-expressed genes (300):
ABCA6, ABRAXAS1, ACOT9, ACVR1, ADAMTS5, ADAMTS9-AS2, ADCY3, ADH1B, AEBP2, AIDA, AKT3, ANGPTL1, ANO6, ANTXR2, AOC3, ARHGAP10, ARID4A, ARID5B, ARL13B, ARNT, ATF7, ATL3, ATP11C, ATRX, ATXN1L,
ATXN3, AXL, BICRAL, BLOC1S5, BNIP2, BNIP3L, C11orf58, CALCOCO2, CALHM2, CALHM5, CAPN7, CASP8AP2, CAV1, CAVIN1, CBLB, CCDC50, CD302, CDC5L, CDC73, CDKN2C, CDYL, CEP120, CFAP97, CGGBP1, CHD9,
CLIC4, CNTLN, COL4A1, COL4A2, COL4A2-AS1, COPS2, CORO1C, CPED1, CREB1, CREBRF, CRIM1, CRK, CRTAP, CRTC3, CSNK1G3, CSPG4, CTDSPL2, CWC22, CWF19L2, DCUN1D3, DDX50, DEK, DENND4C, DENND6A, DIAPH2,
DNAJC13, DOCK11, DORIP1, DSE, DTWD1, EBF1, EEA1, EHD2, EIF4EBP2, EMSY, EPC2, EPS8, ERCC6L2, ESD, ESYT1, ESYT2, EVC2, FAM241A, FAM87B, FAT4, FBXL3, FBXO11, FERMT2, FGF13-AS1, FHIP2A,
FNDC3B, FOXJ2, FOXN3, FOXO3, FRG1, FTX, GABPA, GALNT15, GINM1, GNB4, HBP1, HDX, HIPK3, HMGN4, HSPG2, IQGAP1, ITGB1, JAK1, JAK2, KCTD10, KCTD20, KCTD9, KLF7, KLF9, KLHL20,
LAMC1, LAMC1-AS1, LATS1, LATS2, LDLRAD2, LEPROT, LHFPL6, LINC00989, LINC02202, LNPEP, LPP, LRCH1, LRRFIP1, MAML2, MAN1A1, MANEA, MAP7D3, MBNL1, MCMBP, MDFIC, MED13L, MED30, MEF2A, MIB1, MIER1,
MKLN1, MMGT1, MRE11, MSRB3, MYO1C, NBEAL1, NCOA3, NID1, NIPBL, NR3C1, NUP54, OSTM1, PABIR1, PAK2, PALM2AKAP2, PARD3B, PARVA, PBRM1, PDGFRB, PEAR1, PHC3, PHIP, PICALM, PITPNB, PKD2,
PLSCR4, PNRC2, POGLUT3, POLK, PPM1D, PPP1R12A, PPP2R5E, PRIMPOL, PRKAA1, PRKD3, PRXL2C, PTEN, PTPN12, PTPRG, RAB3GAP2, RAI2, RALGAPA1P1, RAP1B, RBM27, RBM7, RBMS1, RBMS3, RBPJ, RBPMS-AS1, RC3H2,
RECQL, REEP3, RHOA, RIC1, RNF217, RO60, ROCK1, ROCK2, RRAGC, RSF1, RSU1, SCAF11, SEC23A, SEC24B, SEPTIN10, SESTD1, SETBP1, SETD7, SETMAR, SH3D19, SHOC2, SHOX2, SHPRH, SIRT1, SLC25A32,
SLC66A3, SMAD4, SMAD5, SMARCE1, SMNDC1, SNAP23, SNX2, SNX9, SOCS4, SOS1, SP3, SPOPL, SRPX, SRPX2, STAG1, STAG2, STAT5A, STK3, STON1, STS, STXBP4, SUN2, SWAP70, SYF2, SYNE3,
TACC1, TAF2, TAF5L, TANK, TAOK1, TBC1D2B, TBX18, TCF12, TGFBR2, TGFBR3, TLN1, TMEM43, TMTC1, TNS1, TOR1AIP1, TTF1, TWSG1, UBA2, UBE2Q2, UBR1, UGGT2, UTP23, UVRAG, VIRMA, VKORC1L1,
VPS13B, WASHC4, WDFY1, WDR44, WDR70, YAP1, ZBTB16, ZBTB8A, ZC3H7A, ZFHX3, ZNF136, ZNF148, ZNF322, ZNF343, ZNF347, ZNF354C, ZNF383, ZNF639, ZNF654, ZNF665, ZNF670-ZNF695, ZNF699, ZNF791, ZNF845, ZXDA
